Glycogen storage disease due to lactate dehydrogenase H-subunit deficiency
Homo sapiens, Orphanet rare diseases and associated genes

Identifier: ORPHA:284435
Parent terms: is a Glycogen storage disease due to lactate dehydrogenase deficiency

Associated genes (1):
- LDHB (lactate dehydrogenase B): disease-causing germline mutation(s)
